Organism: Aspergillus nidulans FGSC A4
Source: Gene Ontology annotations
Aspect: biological process
Evidence codes: IEA electronic annotation

Genes annotated directly (1):
- ANIA_08751 (serine/threonine-protein kinase sidB): involved in, IEA

GO term: positive regulation of primary cell septum biogenesis
Any process that activates or increases the frequency, rate or extent of primary cell septum biogenesis.
Identifier: GO:1905758
Parent terms: is a positive regulation of cellular component biogenesis; is a positive regulation of mitotic cytokinetic process; is a regulation of primary cell septum biogenesis
Regulates: positively regulates primary cell septum biogenesis
